GO term: antibody-dependent cellular cytotoxicity
Species: Macaca mulatta
Database: Gene Ontology annotations
Description: Cytolysis of target cells by natural killer cells, eosinophils, neutrophils, monocytes, or macrophages following engagement of antibodies bound to the target cells by Fc receptors on the effector cells.
Identifier: GO:0001788
Synonyms: ADCC; antibody dependent cell death; antibody dependent cell killing; antibody-dependent cell death; antibody-dependent cell killing; type VI hypersensitivity
Parent terms: is a type IIa hypersensitivity; is a leukocyte mediated cytotoxicity
Aspect: biological process
Evidence codes: IBA biological aspect of ancestor; IDA direct assay; IEA electronic annotation; ISS sequence or structural similarity

Genes annotated directly (3):
- FCGR3 (Fc gamma receptor III): involved in, IDA PMID:33208458; IBA; ISS
- FCGR1A (Fc gamma receptor Ia): involved in, IEA; IBA
- FCGR2A (Fc gamma receptor IIa): involved in, IBA
